Organism: Schizosaccharomyces pombe
Source: Gene Ontology annotations
Aspect: biological process
Evidence codes: IBA biological aspect of ancestor

Genes annotated directly (3):
- SPOM_SPAC16A10.03C (Pep5/Vps11-like zinc finger domain-containing protein): involved in, IBA
- pep3 (ubiquitin-protein ligase E3): involved in, IBA
- vps11 (HOPs complex subunit Pep5/Vps11): involved in, IBA

Further genes annotated to more specific terms (45):
vps1, vps33, ugo1, spo3, gos1, SPOM_SPCC61.04C, sec22, mto1, vti1, klp2, fsv1, vac8, pfa3, sed5, dml1, pep12, bos1, vam6, vps41, ykt6, sec17, vps8, myo52, pfa5, sec9,
mal3, tlg2, pbi2, vsl1, ypt2, ypt5, tht2, tht1, ypt7, sey1, fzo1, pep7, syb1, vps3, pob1, uso1, psy1, vps16, tlg1, msp1

GO term: organelle fusion
The creation of a single organelle from two or more organelles.
Identifier: GO:0048284
Parent terms: is a organelle organization
Child terms with annotated genes: karyogamy (5); mitochondrial fusion (4); organelle membrane fusion (26); vacuole fusion (16)
